# ZNF714 (zinc finger protein 714)

Organism: Homo sapiens
Source: ChEA3 tissue library, muscle
Content: genes co-expressed with the factor in samples of this tissue

Co-expressed genes (300):
ZNF430, ZNF431, ZNF675, ZNF382, ZNF8, SANBR, ZNF440, ZNF429, ZNF708, ZNF713, GPALPP1, CFAP221, CTCFL, SHPRH, ZNF549, ZNF674, LRRC57, ZNF100, ZNF506, LRRC74B, NANOG, RP5-1063M23.3, ZNF347, TYW5, ZNF85,
ZNF891, MRPS17P1, ZBTB8B, SFXN2, ZNF43, LCN15, ALG9, AC073333.1, C2orf92, NWD1, UGT1A1, ZNF70, SCAI, LINC02898, ZNF765, ZNF141, RP11-526A4.1, RP11-47I22.4, ZNF483, LY9, ZNF101, ZNF493, ZNF850, ZNF660, RP11-111M22.2,
USP37, FAM227A, CRX, PDE12, RP11-586D19.1, ZNF626, ZNF200, ZNF665, ZNF557, HAMP, RP5-1000K24.2, USP49, ZNF793, ATP6V0A2, ZFP14, PAAF1, SPIRE2, SLC4A8, PPP5D1P, ZNF445, SLC60A2, ZBTB37, ZKSCAN3, ZNF225, NEK5,
TSPAN10, SCART1, MORN3, SEC14L6, CYP4F8, ZNF426, DISP2, VWA5B1, SPN, TRAPPC2, AGO3, SPP2, PCDHB13, NPFFR1, ZNF620, MACROD2, C2orf81, AFG2A, C2CD3, MCM9, PEX26, CRYBB2P1, ZNF234, ZNF283, KIR3DX1,
SLC4A5, DDX25, SMAD2, CCDC150, SGK3, HTRA4, EPB41L4A, GTF2IP7, MCF2L2, PXYLP1, FBXO22, NLRP12, HELB, SLC35E3, ZNF527, KRABD5, CCDC198, CDKL5, CATSPER2, MMS22L, ZBTB8A, MYCBPAP, SPIB, ZNF254, SLC28A2,
ZNF726, CLEC2D, BCAS4, SSBP2, AP005901.1, MOGAT3, ZNF791, RBM28, RP11-307A17.2, ZNF490, ATG10, FAM221A, PRDM5, HYKK, ZNF562, ZNF826P, MEIOC, RPS6KA5, ZNF26, ACOXL, CFAP97D1, HINFP, TSLIG3C, ZNF124, IZUMO1,
POC1B, RP11-9J18.1, ZNF486, BAZ2B, RP11-124L9.2, ZNF529, AP3B2, LCLAT1, CEP43, SACK1F, CA5A, STRC, PLPP2, TCF23, SCLY, ARHGAP28, PLEKHA1, ZNF611, SLFN12L, ZNF107, CRLF3, RP1-76C18.1, RNFT2, ZNF678, PTPN7,
NAPG, ZNF264, ALG10B, ZNF208, KLRK1, CDC20B, SPATA6L, KIF6, CFAP74, SSTR2, MPHOSPH9, ZDHHC15, CCDC144CP, MPLKIP, CYP27C1, SHC4, AC156455.2, AKAP5, NOPCHAP1, CCDC30, MS4A10, RPAP2, ACBD7, LRIG2, HSD17B2,
ACKR2, OLA1P3, CATSPERB, ZC3H14, PIGL, CYP1A2, NOX5, AL136097.1, EYS, MRPL42, ADGRV1, PDCD6IPP2, ZNF737, DRAXIN, ADGRF1, IL12RB1, PUS7L, TSEN2, ZNF780A, WHAMMP3, ZNF383, CTB-134H23.3, TMEM170A, TMEM192, ZNF519,
XPNPEP3, ZFP42, EPPIN, WDR17, SYCP1, ZNF268, OR7E94P, LRRTM4, DLEU1, RP11-386I23.1, HTN3, KCNG4, ANKS4B, RP11-484L7.2, MSH5, POU5F2, TMEM67, TCAF2, ICE2, RP11-402K9.1, FBXO27, PDE6A, KIN, ZNF320, KCNMB1,
EIF4E, SLC27A5, ZNF813, RAD51D, C12orf76, GALR1, POU5F1B, METTL2B, S100PBP, SLC6A20, ZNF766, GYG2P1, ATP9B, ZNF774, MAGI2, DNAAF1, CCR4, ZNF37A, ZNF814, MBD5, NIBAN3, XRCC2, ZRANB3, ZNF480, C5AR2,
ALG11, ZC3H12D, MED17, ITK, PCDHA4, PPIP5K2, FRRS1L, CTC-281F24.3, MTO1, TVP23A, TRIM73, HAP1, ZNF788P, FSIP2, RAB11FIP4, C4BPB, ZFP82, CATSPERG, CCDC144BP, CAPS, SAG, GAPVD1, KIAA1958, ZNF621, AC008072.1
